Gene set: heme binding
Species: Homo sapiens
Database: Harmonizome dataset GO Molecular Function Annotations 2015
Description: Interacting selectively and non-covalently with heme, any compound of iron complexed in a porphyrin (tetrapyrrole) ring. (Gene Ontology, GO_0020037)
Link: http://amigo.geneontology.org/amigo/term/GO:0020037
Set type: molecular function

Genes (128):
ABCB6, ADGB, AMBP, BACH1, CAT, CYB5A, CYB5B, CYB5D1, CYB5D2, CYB5R4, CYBA, CYBB, CYC1, CYCS, CYGB, CYP11A1, CYP11B1, CYP11B2, CYP17A1, CYP19A1, CYP1A1, CYP1A2, CYP1B1, CYP20A1, CYP21A2,
CYP24A1, CYP26A1, CYP26B1, CYP26C1, CYP27A1, CYP27B1, CYP27C1, CYP2A13, CYP2A6, CYP2A7, CYP2B6, CYP2C18, CYP2C19, CYP2C8, CYP2C9, CYP2D6, CYP2E1, CYP2F1, CYP2J2, CYP2R1, CYP2S1, CYP2U1, CYP2W1, CYP39A1, CYP3A4,
CYP3A43, CYP3A5, CYP3A7, CYP46A1, CYP4A11, CYP4A22, CYP4B1, CYP4F11, CYP4F12, CYP4F2, CYP4F22, CYP4F3, CYP4F8, CYP4V2, CYP4X1, CYP4Z1, CYP51A1, CYP7A1, CYP7B1, CYP8B1, DGCR8, DUOX1, DUOX2, EIF2AK1, EPX,
FA2H, FADS1, FADS2, FADS3, FECH, FLVCR2, GUCY1A1, GUCY1A2, GUCY1B1, HBB, HBD, HBE1, HBG1, HBG2, HBM, HBQ1, HBZ, HEBP1, HERC2, HMOX1, HRG, IDO1, IDO2, JAK2, LPO,
MB, MPO, MT-CO1, NENF, NGB, NOS1, NOS2, NOS3, NOX4, NOX5, NR1D1, PGRMC1, PGRMC2, PRDX1, PTGES2, PTGIS, PTGS1, PTGS2, PXDN, PXDNL, SDHC, SDHD, SRC, STC2, SUOX,
TBXAS1, TDO2, TPO
